Organism: Mus musculus
Source: UniBind robust binding sites (part 3 of 3)
Method: ChIP-seq peaks with a well-placed motif match, within 1000 bases of a transcription start site; from most of the collection's experiments

Genes with a site, most supported first, continued:
Napepld, Psmc2, Dnajc2, Kmt2e, 5031425E22Rik, ENSMUSG00000088359, Gm43566, Pus7, Rint1, Snhg26, Hycc1, Klhl7, ENSMUSG00000086729, Kcnh2, ENSMUSG00000086769, Abcb8, Agap3, Gbx1, Abcf2, Chpf2, Rheb, Prkag2, 2900005J15Rik, Galnt11, ENSMUSG00000054116,
Kmt2c, Xrcc2, Actr3b, ENSMUSG00000090671, Paxip1, Insig1, Gm26608, Rbm33, 9530036O11Rik, Lmbr1, ENSMUSG00000097561, Ube3c, Dnajb6, ENSMUSG00000053121, Selenoi, Otof, Gm9899, Kcnk3, Cenpa, Dpysl5, Tmem214, Ost4, Khk, Cgref1, Abhd1,
Preb, Slc5a6, Atraid, Gm9924, Trim54, Mpv17, ENSMUSG00000101678, Gtf3c2, Ppm1g, Ift172, Fndc4, Mrpl33, Gm10463, Fosl2, Ppp1cb, Gm43312, Yes1, ENSMUSG00000107277, Pisd, Ywhah, Ctbp1, Uvssa, Fam53a, ENSMUSG00000097271, Tmem129,
Tacc3, Fgfr3, ENSMUSG00000106896, Nsd2, Nicol1, Nat8l, Mxd4, Zfyve28, Rnf4, Tnip2, Add1, Mir7036b, Nop14, Grk4, Htt, Rgs12, Dok7, Lrpap1, Adra2c, ENSMUSG00000103608, Cpz, Sh3tc1, Ablim2, Afap1, Psapl1,
Grpel1, 2210406O10Rik, Tada2b, Cfap184, Tbc1d14, D5Ertd579e, Bloc1s4, Gm43701, Mrfap1, Crmp1, Zbtb49, Lyar, Tmem128, Gm22249, Wdr1, Zfp518b, Bod1l, Cpeb2, Gm43020, Fbxl5, Gm43182, Gm43184, Gm43183, Tapt1, Gm42984,
Lap3, Fam184b, 9630001P10Rik, Kcnip4, Dhx15, 9230114K14Rik, Ccdc149, 8030423F21Rik, Anapc4, ENSMUSG00000077696, Rbpj, Pcdh7, 4932441J04Rik, Arap2, Rell1, Pgm2, Tbc1d1, Klf3, Wdr19, Rfc1, Smim14, Gm43552, ENSMUSG00000107195, Ube2k, Pds5a,
N4bp2, ENSMUSG00000106978, Apbb2, Uchl1, Uchl1os, Limch1, Tmem33, Gm40314, Slc30a9, Atp8a1, Gm5108, Kctd8, ENSMUSG00000093129, Yipf7, Guf1, ENSMUSG00000107291, Corin, Slc10a4, Fryl, Ociad1, Gm42732, Ociad2, Dcun1d4, Sgcb, Gm43799,
Usp46, ENSMUSG00000106735, Rasl11b, Fip1l1, Lnx1, Chic2, Pdgfra, Gm42803, Kit, Kdr, Srd5a3, Tmem165, Clock, Gm7467, Nmu, Cracd, ENSMUSG00000103529, Aasdh, ENSMUSG00000072852, Ppat, Paics, Srp72, ENSMUSG00000085858, Rest, Uba6,
Ythdc1, Rufy3, Dck, Slc4a4, Adamts3, Cox18, Gm9958, Ankrd17, Mthfd2l, Areg, Btc, Parm1, G3bp2, Uso1, Naaa, Nup54, Scarb2, Shroom3, Septin11, Gm43173, Ccng2, Fras1, Bmp2k, Gm9484, Gm8041,
ENSMUSG00000045238, Fgf5, Bmp3, ENSMUSG00000089809, Vamp9, Hnrnpdl, Enoph1, Sec31a, Lin54, ENSMUSG00000088742, Cops4, ENSMUSG00000087786, Coq2, Mrps18c, Helq, Gm43511, Gpat3, ENSMUSG00000087611, Nkx6-1, Cds1, Arhgap24, Ptpn13, Slc10a6, Klhl8, Nudt9,
Gm43545, Lrrc8b, ENSMUSG00000105826, Lrrc8c, Lrrc8d, Zfp326, Zfp644, Gm28039, Cdc7, Tgfbr3, Gm22557, Glmn, Rpap2, Gm26692, ENSMUSG00000105421, Gfi1, ENSMUSG00000090030, Gm43592, Dr1, ENSMUSG00000072769, Tmem271rt, Slc49a3, Tmem175, Gak, Idua,
Fgfrl1, Golga3, ENSMUSG00000086247, Pgam5, Pole, Pxmp2, Fbrsl1, Gm42596, Ep400, Gm15559, Pus1, Ttc28, Gm42778, Pitpnb, ENSMUSG00000099219, Gm27680, Mn1, E130006D01Rik, Tpst2, Tfip11, ENSMUSG00000105735, Grk3, ENSMUSG00000106191, Gm43353, Mir7229,
Coro1c, Ssh1, Alkbh2, Ung, Fam222a, Gltp, Mir7028, Sppl3, Unc119b, Mlec, Cabp1, Coq5, ENSMUSG00000096243, Gcn1, Bicdl1, Prkab1, ENSMUSG00000086945, Hspb8, Gm42853, Suds3, ENSMUSG00000086047, Taok3, Pebp1, Rfc5, ENSMUSG00000086075,
Ksr2, Fbxo21, ENSMUSG00000088085, Tesc, Gm42545, Gm9754, Gm26411, Fbxw8, Spring1, Rnft2, Med13l, Gm5563, Gm10390, Ptpn11, Hectd4, Naa25, Tmem116, Erp29, Aldh2, Gm42879, Atxn2, Sh2b3, Pheta1, ENSMUSG00000104719, Ppp1cc,
Pptc7, Gm15842, Fam216a, Gpn3, Arpc3, Anapc7, Gm15846, Atp2a2, P2rx4, Camkk2, Gm43684, Anapc5, Rnf34, Kdm2b, A930024E05Rik, Gm43412, Tmem120b, Rhof, Gm38102, Bcl7a, ENSMUSG00000087336, Mlxip, Gm15747, Diablo, Vps33a,
Clip1, Gm42651, Zcchc8, Denr, Ccdc62, Hip1r, Vps37b, ENSMUSG00000106261, Abcb9, Arl6ip4, Pitpnm2, Mphosph9, Mtrfr, Cdk2ap1, Kmt5a, Rilpl2, Snrnp35, Rilpl1, Gm43034, Tmed2, Ddx55, Gtf2h3, Eif2b1, Atp6v0a2, Ccdc92,
Zfp664, Gm42838, Scarb1, Ubc, Gm10382, Bri3bp, Aacs, Stx2, Ran, Mrps17, Nipsnap2, Psph, Cct6a, Phkg1, Chchd2l2, Nupr2, Vkorc1l1, Kctd7, Sbds, Tyw1, Galnt17, Auts2, Gm43019, Castor2, Gm15627,
Gtf2ird2, Gtf2i, Gtf2ird1, Gm42882, Clip2, Gm42884, Eif4h, Limk1, ENSMUSG00000107322, Cldn3, Abhd11, Mlxipl, Bcl7b, Baz1b, Fzd9, Nsun5, Pom121, Rhbdd2, Por, Tmem120a, Ywhag, Polr2j, Lrwd1, Alkbh4, Orai2,
Sh2b2, Mir721, Cux1, 4933404O12Rik, Plod3, Znhit1, Ap1s1, Serpine1, Ache, Gm42456, Pop7, 9130604C24Rik, Gnb2, ENSMUSG00000090873, Agfg2, Ppp1r35, Mepce, Zcwpw1, Zfp113, Ap4m1, Mcm7, Trappc14, 6330418K02Rik, Zfp68, Gm42815,
A430033K04Rik, Fam20c, Pdgfa, 6330403L08Rik, Prkar1b, Dnaaf5, Sun1, Get4, Adap1, Cox19, Gpr146, Chlsn, Zfand2a, Mafk, Snx8, Eif3b, Lfng, Gm43703, Ttyh3, Amz1, Gna12, Sdk1, Foxk1, Ap5z1, Radil,
Slc29a4, Tnrc18, ENSMUSG00000097559, Actb, Fscn1, Rnf216, Spdye4b, Rbak, Zfp12, Zfp316, BC030343, Ints15, Gm42501, Zdhhc4, ENSMUSG00000089889, Daglb, Fam220a, Smim10l3, Cyth3, Usp42, Eif2ak1, Aimp2, ENSMUSG00000079109, Tecpr1, Gm43267,
Bri3, Baiap2l1, Dmrt1i, Nptx2, Smurf1, Arpc1a, Pdap1, Bud31, Ptcd1, Cpsf4, Atp5mf, Rnf6, Cdk8, Usp12, ENSMUSG00000104845, Rasl11a, Gtf3a, Polr1d, Gsx1, Flt3, Gm26597, Flt1, Slc46a3, Slc7a1, Ubl3,
Gm15409, ENSMUSG00000108207, Uspl1, Mm2pr, Tex26, Wdr95, Gm15997, B3glct, Fry, N4bp2l2, Pds5b, Sgce, Peg10, Ppp1r9a, Pon2, Pdk4, Dync1i1, Slc25a13, Sem1, C1galt1, Glcci1, Ica1, Coxfa4, Thsd7a, Tmem106b,
Tmem168, Foxp2, Mdfic, Tes, Gm15473, Cav1, Met, Capza2, St7, ENSMUSG00000098525, ENSMUSG00000098567, ENSMUSG00000098874, Wnt2, Lsm8, ENSMUSG00000106874, Kcnd2, Cped1, Fam3c, Cadps2, Lmod2, Tmem229a, ENSMUSG00000043340, Gm42547, Zfp800, Arf5,
Prrt4, Impdh1, Hilpda, Flnc, Kcp, ENSMUSG00000097137, Irf5, Tnpo3, Tspan33, Smo, Ahcyl2, Strip2, ENSMUSG00000087846, Klf14, Gm37728, Lncpint, 2210408F21Rik, Gm43800, Mkln1, Mkln1os, Gm43154, Plxna4, Chchd3, Slc35b4, Akr1b10,
Cald1, Cyren, Wdr91, Nup205, Fam180a, Mtpn, Trim24, D630045J12Rik, Zc3hav1l, Zc3hav1, Ubn2, Fmc1, Luc7l2, Klrg2, Tbxas1, Hipk2, Parp12, 4930599N23Rik, Kdm7a, Gm49041, Mkrn1, Gm10244, Adck2, Braf, Tmem178b,
Gm26833, Dennd11, Casp2, Ezh2, Pdia4, Zfp786, Zfp398, Zfp282, Zfp777, ENSMUSG00000092928, Zfp746, Zfp862-ps, Lrrc61, Repin1, Gm44965, Zfp775, AI854703, Tra2a, Ccdc126, Osbpl3, Cycs, 5430402O13Rik, Spmip4, Nfe2l3, Hnrnpa2b1,
Cbx3, ENSMUSG00000108145, Hoxa1, Hotairm1, ENSMUSG00000098537, Hoxa10, Jazf1, Creb5, Gm16499, Tril, Chn2, Prr15, 9130019P16Rik, ENSMUSG00000108081, Scrn1, Fkbp14, Plekha8, Mturn, Gm28402, Znrf2, Nod1, Gm24230, Ggct, Gars1, Crhr2,
Pde1c, Avl9, Kbtbd2, ENSMUSG00000108080, Nt5c3, Vmn1r4, Pyurf, Lancl2, Vopp1, Abcg2, Herc3, Ccser1, ENSMUSG00000097924, Atoh1, Qrfprl, Ndnf, Prdm5, ENSMUSG00000085689, Gng12, ENSMUSG00000053442, Gadd45a, E230016M11Rik, Serbp1, Rpia, Eif2ak3,
Krcc1, Mir8112, Rmnd5a, Rnf103, Reep1, Immt, Gm44771, St3gal5, Atoh8, Retsat, Elmod3, Tgoln1, Tcf7l1, Kcmf1, Suclg1, Gcfc2, Pole4, Pcgf1, ENSMUSG00000079511, Ccdc142, Wbp1, Rtkn, 1700003E16Rik, Wdr54, Mob1a,
ENSMUSG00000108780, Tet3, B230319C09Rik, Vax2, Vax2os, ENSMUSG00000098848, Tex261, Nagk, Paip2b, Zfp638, Dysf, Cyp26b1, Exoc6b, Alms1, Dusp11, 4930553P18Rik, Tgfa, ENSMUSG00000101655, 1600020E01Rik, Mxd1, Gmcl1, Gm44036, Anxa4, Gfpt1, Efcc1,
Gm44210, Rab43, Hmces, Gm26636, Gm5577, H1f10, ENSMUSG00000106591, Gm44187, Rab7, Rpn1, Gata2, Eefsec, ENSMUSG00000107561, Gm44170, Sec61a1, Gm44430, Mgll, ENSMUSG00000097730, Gm43937, Abtb1, Gm15612, Podxl2, Mcm2, Tpra1, Txnrd3,
Chst13, Zxdc, Klf15, Slc41a3, Iqsec1, Nup210, Hdac11, ENSMUSG00000107397, Chchd4, Slc6a6, ENSMUSG00000108574, Grip2, Nr2c2, Rbsn, ENSMUSG00000097462, Adamts9, Tmf1, Arl6ip5, Frmd4b, Mitf, Foxp1, Gpr27, Gm44044, Rybp, Gxylt2,
Ppp4r2, Pdzrn3, Bhlhe40, 0610040F04Rik, Arl8b, Edem1, Cav3, Oxtr, Srgap3, Gm44081, Thumpd3, Gm43868, Setd5, Gt(ROSA)26Sor, Camk1, Tada3, Arpc4, Ttll3, Emc3, Fancd2, Brk1, Vhl, Irak2, Tatdn2, Hrh1,
ENSMUSG00000107411, Syn2, ENSMUSG00000097486, Pparg, Tsen2, Mkrn2, Raf1, ENSMUSG00000107994, Mbd4, Ift122, Tmcc1, ENSMUSG00000092625, Washc2, 9530062K07Rik, Zfand4, Gm44103, Marchf8, Gm44957, Rassf4, Zfp637, Hnrnpf, Gm43863, Rasgef1a, Ret, Bms1,
Zfp248, Zfp9, ENSMUSG00000089115, Cacna1c, Lrtm2, Adipor2, Fbxl14, Wnt5b, Rad52, ENSMUSG00000097831, Wnk1, Ninj2, Kdm5a, Gm4651, Usp18, Gm26168, Gm5112, Foxj2, Gm26826, Necap1, Lpcat3, Eno2, Spsb2, Cdca3, Usp5,
Gnb3, P3h3, ENSMUSG00000055818, Ptms, Mlf2, Zfp384, Chd4, Mir7045, Ltbr, Scnn1a, Tnfrsf1a, Cd9, ENSMUSG00000101162, Ano2, Rad51ap1, Ferry3, Tigar, Gm42738, Tspan9, ENSMUSG00000056771, Tead4, Tulp3, Gm26770, Fkbp4, Gm10069,
ENSMUSG00000107946, Gabarapl1, ENSMUSG00000097675, Ybx3, Gm18688, Gm17088, Lrp6, Borcs5, Gpr19, 2810454H06Rik, Cdkn1b, Lockd, Gprc5a, Fam234b, Atf7ip, Gm44140, Plbd1, H4c16, Gm43969, H2aj, ENSMUSG00000105415, Wbp11, BC049715, Strap, Pde3a,
ENSMUSG00000100707, Ldhb, Abcc9, C2cd5, Etnk1, Gm43909, Caprin2, Sinhcaf, ENSMUSG00000085355, Cnot3, ENSMUSG00000085039, Leng1, Gm15929, Tsen34, Mboat7, Rps9, Leng9, Rdh13, Tnni3, Ppp6r1, Gm44878, Kmt5c, Tmem238, Isoc2a, Zfp524,
Fiz1, Gm44973, Zfp865, U2af2, Gm45133, Zfp787, Gm45841, Gm36371, Zfp667, Zfp28, Zim1, Zscan22, Rnf225, Zfp324, Zfp446, Trim28, Bicra, Inafm1, Ccdc9, Bbc3, Sae1, Zc3h4, Gm45510, Tmem160, Arhgap35,
Slc1a5, Gng8, ENSMUSG00000108671, Calm3, Ppp5c, ENSMUSG00000074355, Irf2bp1, Sympk, Foxa3, Dmwd, Dmpk, Six5, Meiosin, Fbxo46, Qpctl, Snrpd2, Gipr, Eml2, Mir330, Ppm1n, Rtn2, ENSMUSG00000108854, Ppp1r13l, Polr1g, Klc3,
Exoc3l2, Trappc6a, Gemin7, Clptm1, Gm16175, Gm16174, Smg9, ENSMUSG00000108360, Cadm4, Zfp428, Irgq, Gm53033, Pinlyp, Xrcc1, Ethe1, Zfp575, Rps19, Rabac1, Zfp574, ENSMUSG00000108523, Dedd2, Zfp526, Cic, Pafah1b3, Tmem145,
Lipe, Tgfb1, Ccdc97, Hnrnpul1, Egln2, Snrpa, Actmap, Itpkc, Numbl, ENSMUSG00000084974, Sptbn4, Blvrb, Sertad3, Prx, ENSMUSG00000087371, Pld3, 2310022A10Rik, Akt2, Zfp60, Fbl, ENSMUSG00000109015, Eid2, Eid2b, Selenov, Timm50,
Supt5, Plekhg2, Gm44710, Zfp36, Gmfg, Samd4b, Fbxo17, Hnrnpl, Gm44702, Actn4, Map4k1, Eif3k, Fam98c, ENSMUSG00000099098, Kcnk6, Yif1b, Dpf1, Zfp790, Zfp74, ENSMUSG00000063623, Zfp568, Zfp82, Cox7a1, Capns1, E130208F15Rik,
Nfkbid, Aplp1, Arhgap33, Hspb6, Proser3, Mir9769, Kmt2b, Mir3569, Tmem147, Tmem147os, Hamp2, Usf2, Gm17077, Hpn, Scn1b, Gramd1a, Wtip, Uba2, Pdcd2l, Gm12758, ENSMUSG00000086526, Lsm14a, ENSMUSG00000086184, ENSMUSG00000108732, Kctd15,
Chst8, Cebpa, Gm45091, Rhpn2, Nudt19, ENSMUSG00000097509, Rgs9bp, Pdcd5, Zfp536, Uri1, Gm30684, Ccne1, Plekhf1, Pop4, Gm28453, Zfp619, Gm44573, Gm33989, Etfb, Etfbl, 1700028J19Rik, 2410002F23Rik, Gm28496, Shank1, Josd2,
ENSMUSG00000108322, Kcnc3, ENSMUSG00000109491, Myh14, Akt1s1, Mir707, ENSMUSG00000109198, Ap2a1, ENSMUSG00000109111, Irf3, Scaf1, Rras, Prr12, Fcgrt, Rpl13a, Hrc, Trpm4, Kcna7, Ntf5, Dhdh, Ppp1r15a, Gm45564, Bcat2, Fgf21, Gm45437,
ENSMUSG00000110357, Ca11, Cyth2, Gm45444, Grwd1, ENSMUSG00000110020, Grin2d, Kdelr1, Nomo1, Gm18706, Kcnj11, Gm45487, Abcc8, Sergef, Ldha, Tsg101, Tmem86a, Gm45474, Zdhhc13, E2f8, Gm2788, Prmt3, Ano5, Fancf, Herc2,
Gm34121, Gabrb3, Atp10a, Ube3a, Chrna7, Gm27252, Klf13, Mphosph10, Mcee, Entrep2, Tjp1, Tars3, Chsy1, Gm44752, Adamts17, Mef2a, ENSMUSG00000109329, Synm, Gm45102, Arrdc4, Gm44946, Mctp2, Rgma, A730056A06Rik, Fam174b,
ENSMUSG00000091890, St8sia2, Slco3a1, Akap13, Agbl1, Mfge8, Abhd2, Polg, ENSMUSG00000108599, Mir9-3hg, ENSMUSG00000108616, Pex11a, Wdr93, Mesp1, Mesp2, Ap3s2, ENSMUSG00000097699, Zfp710, Gm44951, Cib1, Gdpgp1, Ttll13, Ngrn, Unc45a, Furin,
Blm, Iqgap1, Sec11a, Alpk3, Platr32, Ndufs6b, Pde8a, Rps17, Cpeb1, ENSMUSG00000109401, Fsd2, Whamm, Homer2, Ramac, 3110040N11Rik, Gm45845, Gm45016, Btbd1, Hdgfl3, Adamtsl3, ENSMUSG00000109383, Mex3b, Stard5, Gm16638, Gm39043,
Abhd17c, ENSMUSG00000097016, Zfand6, 2610206C17Rik, Fzd4, Me3, ENSMUSG00000092071, Hikeshi, Eed, E230029C05Rik, Picalm, 2310010J17Rik, Gm45223, Crebzf, Pcf11, Fam181b, ENSMUSG00000054061, Tenm4, Usp35, Ndufc2, Rsf1, Aamdc, Pak1, Capn5, ENSMUSG00000097749,
Tsku, Emsy, Thap12, ENSMUSG00000086477, Gm44934, Wnt11, Uvrag, Gm45185, Dgat2, Map6, Gdpd5, Rps3, Snord15a, Arrb1, ENSMUSG00000097974, Neu3, Xrra1, Spcs2, Rnf169, Chrdl2, Pold3, Pgm2l1, Gm34821, P4ha3, Ppme1,
C2cd3, Gm37716, ENSMUSG00000099137, Ucp2, Mrpl48, Rab6a, Fam168a, Relt, Arhgef17, P2ry2, Fchsd2, Stard10, Arap1, ENSMUSG00000110239, Clpb, Inppl1, Lamtor1, Tomt, Il18bp, Art1, Stim1, Fhip1b, Gm45885, Cckbr, Cavin3,
Gm45667, Smpd1, Trim3, Dnhd1, Mrpl17, Syt9, Gm44773, Eif3f, Lmo1, Rpl27a, Dennd2b, Akip1, Nrip3, Dennd5a, Tmem41b, Gm23100, Ipo7, Zfp143, ENSMUSG00000073867, Wee1, Swap70, Gm45515, Sbf2, Adm, Rnf141,
Eif4g2, Zbed5-ps, Galnt18, Mical2, Tead1, ENSMUSG00000085945, Far1, Spon1, Gm45615, Rras2, Copb1, Psma1, Pde3b, 4933406I18Rik, Cyp2r1, Insc, Sox6, ENSMUSG00000030664, 1110004F10Rik, ENSMUSG00000087621, Plekha7, Snord14a, Rps13, Gm44777, Nucb2,
Xylt1, Gm45153, Gde1, Knop1, Iqck, Lyrm1, Dcun1d3, Mosmo, ENSMUSG00000097343, Eef2k, Slc68a2, Cdr2, Ubfd1, Ears2, Ndufab1, Prkcb, Tnrc6a, Arhgap17, Lcmt1, Aqp8, Kdm8, Nsmce1, Gsg1l, Xpo6, Nfatc2ip,
Gm45141, Rabep2, Atxn2l, Sgf29, 2510046G10Rik, Bola2, Slx1b, Cdipt, Cdiptos, Zfp553, Zfp771, Dctpp1, Sephs2, Gm44729, Zfp768, Zfp747l1, Zfp688, Rnf40, Cfap119, Bcl7c, Mir762, Ctf1, Setd1a, Gm45204, Stx4a,
Zfp668, Prss36, Fus, Trim72, ENSMUSG00000087530, Cox6a2, Zfp696, Rgs10, Tial1, Gm32816, Bag3, Inpp5f, Gm43580, Sec23ip, Gm44672, Wdr11, Fgfr2, Ate1, Nsmce4a, ENSMUSG00000109225, Htra1, Cuzd1, 2310057M21Rik, Chst15, Gm10584,
Oat, Gm16764, Fam53b, Eef1akmt2, Abraxas2, Zranb1, Uros, Bccip, Dhx32, Fank1, Dock1, Mgmt, Ebf3, 9430038I01Rik, Glrx3, Jakmip3, Dpysl4, Stk32c, Lrrc27, Gm45328, Inpp5a, Nkx6-2, Kndc1, Spef1l, Mtg1,
Bet1l, Ric8a, Gm45785, Sirt3, Psmd13, Cox8b, Rassf7, Mir210, Irf7, Sct, Tmem80, Deaf1, Gatd1, Slc25a22, Rplp2, Pnpla2, Cracr2b, Cd151, Gm10575, Tspan4, Polr2l, Gm45416, Chid1, Ap2a2, Gm16982,
Mob2, Ifitm10, Lsp1, Igf2, Igf2os, Ascl2, Tssc4, Kcnq1, ENSMUSG00000101360, Phlda2, Cars1, ENSMUSG00000086828, Tnfrsf23, Osbpl5, Mrgpre, Ppfia1, Fadd, Fgf3, Fgf4, Fgf15, Tpcn2, Insr, Mcoln1, Pnpla6, Stxbp2,
Evi5l, Map2k7, Gm49320, Ctxn1, Timm44, Cers4, Zfp958, Efnb2, ENSMUSG00000040467, 9530052E02Rik, Irs2, Col4a1, Col4a2, ENSMUSG00000084783, Rab20, ENSMUSG00000096957, Ing1, Ankrd10, Mir7238, Arhgef7, ENSMUSG00000088641, Tubgcp3, 4931415C17Rik, Atp11a, Mcf2l,
Mir9768, F10, Cul4a, Pcid2, Lamp1, Adprhl1, Slc9d1, Dcun1d2, ENSMUSG00000107742, Tfdp1, Gas6, Coprs, Tdrp, Cln8, Arhgef10, Kbtbd11, Gm37844, Mcph1, Agpat5, Gm10060, Ckap2, Vps36, Slc25a15, 1810012K16Rik, Smim19,
Slc20a2, Vdac3, Polb, Ikbkb, Kat6a, Ank1, Gm15816, Gpat4, ENSMUSG00000103925, Gins4, Golga7, Gm45412, Sfrp1, Tacc1, Fgfr1, Letm2, ENSMUSG00000043794, Nsd3, Plpp5, Ddhd2, Gm17484, Hgsnat, Pomk, Fnta, Rnf170,
Hook3, Gm45692, Thap1, Gm45647, Gm45371, ENSMUSG00000109603, Adgra2, Rab11fip1, Adrb3, ENSMUSG00000109674, Eif4ebp1, Unc5d, Dusp26, Rnf122, Wrn, Purg, Ppp2cb, Gsr, Gtf2e2, ENSMUSG00000049476, Rbpms, ENSMUSG00000109869, Gm45269, Saraf, Dusp4,
Tnks, ENSMUSG00000054247, Ppp1r3b, Gm45469, Eri1, Mfhas1, Cldn23, Trmt9b, Dlc1, Tusc3, Zdhhc2, Vps37a, Cnot7, B430010I23Rik, Fat1, ENSMUSG00000110409, Cyp4v3, Pdlim3, Ufsp2, Cfap96, Lrp2bp, Ankrd37, Slc25a4, Helt, Acsl1,
Cenpu, Casp3, Primpol, Stox2, Rwdd4a, Trappc11, Ing2, ENSMUSG00000074357, Cdkn2aip, E030037K01Rik, Wwc2, Tenm3, Spcs3, Spata4, ENSMUSG00000089708, Hand2os1, Hand2, Hdnr, ENSMUSG00000109697, Hmgb2, ENSMUSG00000110289, Mfap3l, ENSMUSG00000109930, Hpf1, Clcn3,
ENSMUSG00000045746, Sh3rf1, Cbr4, Palld, Cpe, Msmo1, Klhl2, ENSMUSG00000087266, Sh2d4a, Lpl, Slc18a1, Zfp930, Gm10033, Zfp869, Zfp963, Zfp866, Gm20422, Atp13a1, Ndufa13, Yjefn3, Gatad2a, Nr2c2ap, Slc25a42, Armc6, Sugp2,
Upf1, Crtc1, Klhl26, ENSMUSG00000110052, Uba52, Kxd1, Fkbp8, Ell, Isyna1, Gm45546, Gdf15, Lsm4, Jund, ENSMUSG00000080058, Mpv17l2, Pik3r2, ENSMUSG00000100691, Kcnn1, ENSMUSG00000020887, Ccdc124, Rpl18a, Map1s, Myo9b, Haus8, Use1,
Ocel1, Ankle1, Abhd8, Mrpl34, Dda1, Bst2, Pgls, Colgalt1, Unc13a, Fcho1, Zfp617, Tpm4, Rab8a, Gm16091, Klf2, Calr3, Cherp, Slc35e1, ENSMUSG00000097000, Med26, Tmem38a, Sin3b, Large1, Tom1, Gm45822,
Hmox1, Mcm5, Rasd2, Nr3c2, Ednra, 1700092C02Rik, Slc10a7, Rbmxl1, Zfp827, Smad1, Otud4, Smarca5, Gab1, ENSMUSG00000109587, Usp38, Inpp4b, Tbc1d9, ENSMUSG00000074228, Elmod2, Scoc, Ndufb7, Tecr, ENSMUSG00000110580, Dnajb1, Pkn1,
Ddx39a, Mir1668, Adgre5, Asf1b, Gm10644, Prkaca, Samd1, Misp3, Mir1199, Rfx1, C330011M18Rik, Brme1, Cc2d1a, Gm26887, Zswim4, Mri1, Yju2b, Cacna1a, Gm50464, Lyl1, G430095P16Rik, Nfix, Dand5, Rad23a, Farsa,
Syce2, Klf1, Mast1, Rnaseh2a, Prdx2, Thsd8, ENSMUSG00000118643, Junb, Best2, Tnpo2, Fbxw9, A230103J11Rik, Dhps, Mylk3, Gpt2, Neto2, Mir8109, Lonp2, ENSMUSG00000074178, Siah1a, N4bp1, ENSMUSG00000098434, Gm27016, Zfp423, Cnep1r1,
Tent4b, Brd7, Nkd1, Chd9, Gm6658, Aktip, ENSMUSG00000046413, Irx3, Crnde, Irx5, Gnao1, Gm30606, Bbs2, Mt3, Mt2, Gm45774, Mt1, Nup93, Herpud1, Gm15890, Nlrc5, ENSMUSG00000097194, Cpne2, Psme3ip1, Rspry1,
Cx3cl1, Ciapin1, Coq9, Polr2c, Dok4, Adgrg1, Usb1, Zfp319, Cfap263, Gins3, Ndrg4, Setd6, Cnot1, 4930513N10Rik, ENSMUSG00000110489, Slc38a7, Bean1, Dync1li2, ENSMUSG00000110630, Nae1, Ca7, Rrad, Gm33023, Cbfb, Matcap1,
ENSMUSG00000110611, Elmo3, Fhod1, Slc9a5, Tppp3, Zdhhc1, Hsd11b2, Atp6v0d1, ENSMUSG00000104168, Ripor1, Ctcf, Pard6a, Acd, Gfod2, Tsnaxip1, Ranbp10, Nutf2, ENSMUSG00000110586, Nrn1l, Pskh1, Mir7074, Esrp2, 1810019D21Rik, Pla2g15, Slc7a6,
Slc7a6os, Prmt7, Tango6, Sntb2, Pdf, Terf2, Mir7075, Cyb5b, Nob1, Wwp2, Zfhx3, Dhodh, Ist1, Zfp821, Ap1g1, Phlpp2, Gm17344, Zfp612, Cmtr2, Mtss2, Ddx19a, Exosc6, Pdpr, Rfwd3, Zfp1,
Bcar1, Tmem170, Tmem231, Gabarapl2, Adat1, Mon1b, Maf, Cdyl2, 1700030J22Rik, Gcsh, Cmip, Plcg2, Cdh13, Hsbp1, Mlycd, Mbtps1, Dnaaf1, Hsdl1, Taf1c, Klhl36, Usp10, ENSMUSG00000092329, Crispld2, 6430548M08Rik, A330074K22Rik,
Gse1, 1700016A09Rik, Gins2, ENSMUSG00000097773, Irf8, Mthfsd, Fbxo31, Zcchc14, ENSMUSG00000097812, Slc7a5, ENSMUSG00000074052, Zfpm1, Zc3h18, Mvd, ENSMUSG00000110656, Rnf166, Ctu2, Piezo1, Cdt1, Cbfa2t3, Spg7, Spata2l, ENSMUSG00000097637, Vps9d1, Zfp276,
Tcf25, Rhou, Gm29773, Taf5l, Galnt2, Pgbd5, Cog2, Agt, Sprtn, Exoc8, Disc1, Gm16237, Sipa1l2, Map10, Ntpcr, Map3k21, Kcnk1, Coa6, Tarbp1, Gm26759, Irf2bp2, ENSMUSG00000110498, Gm31718, Pard3, Nrp1,
Mir1903, Gm45746, Gm10719, Gm17535, Kbtbd3, Aasdhppt, Yap1, Gm45494, Cfap300, Cep126, Arhgap42, Jrkl, Ccdc82, Mtmr2, Cep57, Fam76b, Sesn3, Endod1, Cwc15, Kdm4d, Amotl1, Panx1, Med17, Smco4, Slc36a4,
Fat3, Zfp560, ENSMUSG00000110910, Zfp426, Fbxl12, Ubl5, Pin1, Eif3g, Dnmt1, Mrpl4, Gm26592, Fdx2, Gm49373, Pde4a, Keap1, S1pr5, Gm48303, Kri1, Cdkn2d, Carm1, Yipf2, Timm29, Smarca4, Kank2, Ccdc159,
Tmem205, Swsap1, Epor, Prkcsh, Odad3, Zfp653, Gm16845, Gm49318, Ecsit, Acp5, Pigyl, Zfp872, Zfp809, Zfp599, Gm39307, Zfp810, Matcap2, Bbs9, Dpy19l1, Gm47772, Tbx20, E130101E03Rik, Herpud2, Gm29642, Septin7,
Eepd1, Glb1l2, Vps26b, Ncapd3, Jam3, Ntm, Adamts15, Adamts8, Aplp2, Prdm10, 4930517E14Rik, Nfrkb, Kcnj5, Ets1, Gm32171, St3gal4, 4930581F22Rik, Dcps, ENSMUSG00000103259, Cdon, Ddx25, Hyls1, Pate2, Stt3a, Gm26787,
Pknox2, Tmem218, Slc37a2, Gm48081, Ccdc15, Scn3b, Gramd1b, ENSMUSG00000097205, Gm48565, Mir100hg, Gm48742, Sorl1, 4930546K05Rik, ENSMUSG00000093745, Arhgef12, Usp2, C1qtnf5, Gm20444, Cbl, C2cd2l, H2ax, ENSMUSG00000105072, Gm48853, Slc37a4, Mir7085,
Gm47204, Bcl9l, Gm47231, Gm47232, Ddx6, Gm30671, Arcn1, Mpzl2, Mpzl3, Gm48840, ENSMUSG00000110997, Pcsk7, Rnf214, Pafah1b2, Sik3, Zpr1, Bud13, Cadm1, Rexo2, Zbtb16, Htr3a, Usp28, Zw10, ENSMUSG00000105991, Tmprss5,
Drd2, Ncam1, Pts, Gm47077, Sdhd, Timm8b, Dlat, Dixdc1, Cryab, Hspb2, Fdxacb1, Cfap68, Sik2, Arhgap20, Rdx, Ddx10, Npat, Atm, Acat1, Cul5, Gm16124, Tnfaip8l3, Dmxl2, Idh3a, Dnaja4,
Mir5710, Skic8, Chrna5, Chrna3, Fbxo22, Etfa, Rcn2, Pstpip1, Cspg4, Cimap1c, Imp3, Ptpn9, Sin3a, Man2c1, Man2c1os, Neil1, Prmt2ip, Ppcdc, Scamp5, Rpp25, Cox5a, Fam219b, ENSMUSG00000097445, Scamp2, Ulk3,
Cplx3, Edc3, Clk3, Ubl7, Sema7a, Insyn1, Nptn, Hcn4, Neo1, Adpgk, Arih1, Celf6, Parp6, Myo9a, Senp8, ENSMUSG00000095956, Uaca, Tle3, ENSMUSG00000074256, Rplp1, Kif23, Anp32a, Coro2b, Pias1, ENSMUSG00000094201,
Skor1, 2300009A05Rik, Gm16759, Gm36033, Smad6, Lctl, Tipin, Dis3l, Rab11a, Dennd4a, Hacd3, Igdcc4, Igdcc3, Parp16, Clpx, Pdcd7, Kbtbd13, Rbpms2, Ppib, Snx1, Dapk2, Fbxl22, Usp3, BC050972, Rab8b,
Lactb, M5C1000I18Rik, C2cd4b, Vps13c, Rora, Ice2, Fam81a, Myo1e, Mindy2, Adam10, Polr2m, Zfp280d, Gm27253, 4930509E16Rik, Nedd4, ENSMUSG00000104273, Pygo1, Ccpg1, Pierce2, Atosa, Myo5a, Myo5c, Gm5366, Mapk6, 4933433G15Rik,
Lysmd2, Scg3, Sack1b, Gclc, Elovl5, Gm34829, Fbxo9, Cilk1, ENSMUSG00000065037, C920006O11Rik, Gsta4, Mto1, Gm17324, Gm47430, Slc17a5, Col12a1, Cox7a2, Htr1b, Irak1bp1, Tent5a, Ibtk, ENSMUSG00000103715, Tpbg, ENSMUSG00000056031, Ube3d,
Rwdd2a, Pgm3, Snap91, Ripply2, Tbx18, Syncrip, Snhg5, 9330159M07Rik, Gm26611, Ankrd34c, Morf4l1, Plod2, B430319G15Rik, Slc9a9, Chst2, Gm37805, U2surp, Gm28424, Paqr9, Pcolce2, Gm16127, Trpc1, Pls1, Atr, 1700065D16Rik,
Tfdp2, Atp1b3, Rasa2, Pxylp1, Spsb4, Clstn2, Foxl2, Foxl2os, Faim, Pik3cb, Cep70, Gm38327, Mras, Slc35g2, Stag1, Pccb, Msl2, Ephb1, Ky, Amotl2, Ryk, Slco2a1, Rab6b, Cdv3, Tmem108,
Dnajc13, Gm37563, Nudt16, Atp2c1, Ppm1m, Twf2, Alas1, Gm33564, Dusp7, Acy1, Abhd14b, Gpr62, Parp3, Rrp9, Tex264, Dcaf1, Rbm15b, Manf, ENSMUSG00000090207, Dock3, ENSMUSG00000092963, Cish, Gm17040, Hemk1, 6430571L13Rik,
Cacna2d2, Rassf1, ENSMUSG00000102300, Hyal2, Hyal1, Hyal3, Naa80, Sema3b, ENSMUSG00000102324, Slc38a3, Rbm5, Rbm6, Mon1a, Ip6k1, 4930535L15Rik, Amigo3, Rnf123, Apeh, Dag1, Rhoa, Tcta, Gpx1, Gm37401, Klhdc8b, Ccdc71,
Lamb2, Qrich1, Gm49209, P4htm, Arih2, Nckipsd, Slc26a6, Tmem89, Mir711, Trex1, Plxnb1, Cdc25a, Map4, Smarcc1, Cspg5, Scap, Kif9, Klhl18, Setd2, Nradd, Ccdc12, Gm42470, Als2cl, Tmie, Lrrfip2,
Mlh1, Epm2aip1, Trank1, Dclk3, Stac, Mir128-2, ENSMUSG00000089718, Arpp21, Pdcd6ip, Clasp2, Fbxl2, 4930520O04Rik, Crtap, Cmtm6, Gpd1l, Osbpl10, Stt3b, Cmc1, Gm17399, Golga4, Ctdspl, Gm2415, Dlec1, Oxsr1, Xylb,
Acvr2b, Gm47320, Scn5a, Xirp1, Myrip, Eif1b, D830035M03Rik, Rpl14, Gm39460, Ctnnb1, Trak1, Gm47097, Lyzl4, Vipr1, Sec22c, Ss18l2, Nktr, Klhl40, Gm47108, Hhatl, Higd1a, ENSMUSG00000111079, Snrk, Ano10, Gm26797,
Abhd5, Tcaim, 1110059G10Rik, Kif15, Tmem42, Gm9856, Gm49323, Exosc7, Zdhhc3, Tmem158, Limd1, Sacm1l, Lztfl1, Akap4, Prickle3, Gm14703, Praf2, Otud5, Pim2, Pqbp1, Timm17b, Hdac6, Wdr13, Ebp, Lancl3,
Mid1ip1, Gm14493, Bcor, 1810030O07Rik, Med14, Gm14634, 5730405O15Rik, Cask, Kdm6a, Chst7, Jade3, Usp11, Syn1, Uxt, A230072C01Rik, Klhl13, Gm14523, Il13ra1, Lonrf3, Slc25a5, Nkrf, Upf3b, Cul4b, Thoc2, Stag2,
Gm37564, Apln, Bcorl1, Elf4, Zfp280c, Rap2c, Mbnl3, Gpc4, Rbmx, Fgf13, Ids, Tmem185a, Mamld1, Mtm1, Mtmr1, Vma21, Zfp275, Haus7, Dusp9, Pnck, Idh3g, Ssr4, Naa10, Mecp2, Flna,
Emd, Rpl10, Tafazzin, Dnase1l1, Atp6ap1, Fam50a, Plxna3, ENSMUSG00000015290, Slc10a3, Ikbkg, Fam3a, Dkc1, F8, Fundc2, Mtcp1, Brcc3, Cmc4, Tbl1x, Tmem47, Tab3, Pdk3, Zfx, Klhl15, Maged1, Yipf6,
Efnb1, Nalf2, Eda, Med12, Nhsl2, Cited1, Phka1, ENSMUSG00000098262, Jpx, ENSMUSG00000099189, Zdhhc15, Magee1, Atrx, Magt1, Diaph2, Zmat1, Morf4l2, BC065397, Pwwp3b, Rnf128, Tbc1d8b, Mid2, Irs4, ENSMUSG00000086426, Tmem164,
Ammecr1, Fgd1, Gm15138, Fam120c, A230072E10Rik, Phf8, Huwe1, Hsd17b10, Tspyl2, Shroom2, Gpr143, Mageh1, 9530051G07Rik, Ubqln2, Acot9, Prdx4, Sms, Mbtps2, Smpx, Klhl34, Rps6ka3, Eif1ax, Sh3kbp1, Rai2, Reps2,
Rbbp7, Txlng, Ctps2, Fancb, Mospd2, Tceanc, Tmsb4x, Msl3, Arhgap6

Transcription factor: Tbx3 (T-box 3)
